Organism: Homo sapiens
Source: Gene Ontology annotations
Aspect: biological process
Evidence codes: IDA direct assay; ISS sequence or structural similarity

Genes annotated directly (2):
- MIR10A (microRNA 10a): involved in, ISS
- FOXJ2 (forkhead box J2): involved in, IDA (occurs in embryonic blood vessel endothelial progenitor cell) PMID:24792364

GO term: negative regulation of blood vessel endothelial cell differentiation
Any process that stops, prevents, or reduces the frequency, rate or extent of blood vessel endothelial cell differentiation.
Identifier: GO:0110059
Parent terms: is a negative regulation of endothelial cell differentiation; is a regulation of blood vessel endothelial cell differentiation
Regulates: negatively regulates blood vessel endothelial cell differentiation
